Set: PMC9616830-42003 2022 4093 MOESM3 ESM.csv--Cao2020 SKOR2 NPSR1 Positive Cells SKOR2
Species: Homo sapiens
Database: Enrichr library Rummagene transcription factors
Study: PMC9616830
Set type: gene sets mined from supplementary tables of open-access papers
Resource: https://rummagene.com/

Genes (14):
AUTS2, CNTN5, CNTNAP2, DAB1, DMD, EBF1, FOXP2, GRID2, GRIK1, KCNIP4, LINGO2, NRG1, RALYL, RORA
